Gene set: Best vitelliform macular dystrophy
Species: Homo sapiens
Database: Enrichr library Rare Diseases AutoRIF ARCHS4 Predictions
Set type: genes associated with a disease
Resource: https://amp.pharm.mssm.edu/geneshot/

Genes (200):
A1CF, A2M, ABCB11, ABCG8, ACADVL, ACOX2, ACSM2A, ACSM2B, ACSM5, ADH1A, ADH1B, ADH1C, ADH4, ADH6, ADIPOR2, AFM, AGFG2, AGT, AGXT, AKR1C4, ALB, ALDH4A1, AMBP, AMDHD1, ANG,
ANGPTL3, ANO6, AOX1, APCS, APOA5, APOC1, APOC2, APOC3, APOC4-APOC2, APOH, ARG1, ASGR2, ASL, BAAT, BHMT2, BOK, C1R, C1RL, C1S, C2, C3, C3P1, C4A, C4B, C4BPA,
C5, C6, C8A, C8B, C9, CERS2, CFB, CFH, CFHR2, CFHR3, CFHR4, CFHR5, CFI, CLUH, CPB2, CYP2C8, CYP2C9, CYP2D6, CYP2E1, CYP4A11, CYP4F2, DPYS, ENTPD5, EPAS1, EPHX1,
ESRRA, F11, F12, F13B, F2, F7, F9, FGA, FGB, FGG, FGL1, FMO5, FTCD, FURIN, G6PC1, GCKR, GJB1, GLUD1, GLYCTK, GNAT1, GYS2, H6PD, HAO1, HDLBP, HGD,
HGFAC, HNF4A, HPD, HPN, HPR, HPX, HSD17B6, IL13RA1, INF2, INHBC, ITIH1, ITIH2, ITIH3, ITIH4, KIF1C, KNG1, LAMB2, LDHD, LRP5, MAOB, MAT1A, MBL2, MGAT4B, MLXIPL, MOGS,
MST1, MST1P2, MTARC2, MTND4P20, NDST1, NFE2L1, NOMO1, NOP9, NPLOC4, NR1H4, NR1I2, NUCB1, OAF, ORM1, ORM2, OTC, P4HB, PAH, PC, PCK1, PCK2, PCSK6, PCYT2, PGM1, PLG,
POR, PROC, PRODH2, PROS1, RETSAT, RLBP1, RP4-608O15.3, RP5-966M1.6, RRBP1, SAA4, SDF4, SEC16B, SELENOP, SERPINA1, SERPINA3, SERPINA4, SERPINC1, SERPIND1, SERPINF1, SERPINF2, SERPING1, SHMT1, SLC12A4, SLC22A1, SLC22A7,
SLC25A47, SLC2A2, SLC38A10, SLC38A3, SLC39A14, SLC39A7, SLC4A2, SLCO1B1, STOM, SURF4, TAOK2, TAT, TDO2, TF, TJP2, TMBIM1, TMPRSS6, TNS2, UGT1A4, UGT2B10, UGT2B4, UGT2B7, UROC1, VTN, ZDHHC5
